Structure: efferent arteriole of maturing renal corpuscle
Species: Mus musculus
Database: Alliance of Genome Resources curated wild-type expression
Identifier: EMAPA:28233
Parent terms: part of juxtaglomerular arteriole
Aspect: anatomical structure

Genes expressed here (2):
- Ptp4a3 (protein tyrosine phosphatase 4a3): (TS26, RNA in situ)
- Depp1 (DEPP1 autophagy regulator): (TS26, RNA in situ)
